Organism: Sus scrofa
Source: Gene Ontology annotations
Aspect: molecular function
Evidence codes: IBA biological aspect of ancestor

Genes annotated directly (1):
- CSAD: enables, IBA

GO term: sulfinoalanine decarboxylase activity
Catalysis of the reaction: 3-sulfino-L-alanine = hypotaurine + CO2.
Identifier: GO:0004782
Synonyms: sulphinoalanine decarboxylase activity
Parent terms: is a carboxy-lyase activity
